# Lung-capillary Aerocyte

Organism: Homo sapiens
Source: Enrichr library Tabula Sapiens
Set type: marker genes of a cell type
Resource: https://tabula-sapiens-portal.ds.czbiohub.org/

Genes (100):
ACTG1, ADGRF5, ADIRF, APP, ARHGAP29, B2M, CA4, CALM1, CAV1, CAVIN2, CD59, CD74, CD9, CEBPD, CLDN5, DDX5, EDNRB, EEF1A1, EGFL7, EIF1, EMCN, EMP2, EPAS1, FCN3, FTH1,
FTL, GADD45B, GAPDH, GNG11, H3-3A, H3-3B, HLA-A, HLA-B, HLA-C, HLA-E, HPGD, HYAL2, ID1, ID3, IFI27, IFITM2, IFITM3, IFNGR1, IL33R, ITM2B, JUN, JUND, KLF2, LY6E, MT-ATP6,
MT-CO1, MT-CO2, MT-CO3, MT-CYB, MT-ND2, MT-ND3, MT-ND4, MT-ND5, MT1E, MT1M, MT1X, MT2A, MYL12A, MYL12B, MYL6, NHERF2, PECAM1, PODXL, PON2, PTMA, RAMP2, RGCC, RHOB, RPL11, RPL28,
RPL41, RPLP1, RPS14, RPS18, RPS27, RPS27A, RTN4, S100A10, S100A11, S100A4, S100A6, SGK1, SOCS3, SPARC, SPARCL1, STOM, TIMP3, TM4SF1, TMSB10, TMSB4X, TPT1, TXNIP, VIM, ZFP36, ZFP36L1
